# PD227393

Organism: Homo sapiens
Source: Probes & Drugs

Targets (5):
- RORC (RAR related orphan receptor C): biochemical pActivity 5.35
- AMPC: biochemical pActivity 4.65
- RAD51 (RAD51 recombinase): biochemical pActivity 5.45
- DNAB: biochemical pActivity 5.47
- TGR: biochemical pActivity 5.2
